GO0008144 drug binding
Mus musculus, miEAA, miRWalk GO mature

microRNAs (30):
- mmu-let-7b-5p
- mmu-let-7d-5p
- mmu-miR-124-3p
- mmu-miR-125b-5p
- mmu-miR-136-5p
- mmu-miR-140-5p
- mmu-miR-150-5p
- mmu-miR-15a-5p
- mmu-miR-17-5p
- mmu-miR-181a-5p
- mmu-miR-190a-5p
- mmu-miR-19b-3p
- mmu-miR-223-3p
- mmu-miR-24-3p
- mmu-miR-26a-5p
- mmu-miR-27a-3p
- mmu-miR-297a-5p
- mmu-miR-301b-3p
- mmu-miR-30e-5p
- mmu-miR-324-3p
- mmu-miR-324-5p
- mmu-miR-326-3p
- mmu-miR-340-5p
- mmu-miR-34b-5p
- mmu-miR-362-5p
- mmu-miR-425-5p
- mmu-miR-466h-5p
- mmu-miR-541-5p
- mmu-miR-7b-5p
- mmu-miR-9-5p
